Organism: Bos taurus
Source: Gene Ontology annotations
Aspect: molecular function
Evidence codes: IBA biological aspect of ancestor; IEA electronic annotation; ISS sequence or structural similarity

Genes annotated directly (4):
- CAVIN1 (caveolae associated protein 1): enables, IBA; IEA
- IMP4 (IMP U3 small nucleolar ribonucleoprotein 4): enables, IEA; IBA
- LIPE (lipase E, hormone sensitive type): enables, ISS PMID:9582279
- RPF1 (ribosome production factor 1 homolog): enables, IEA; IBA

GO term: rRNA primary transcript binding
Binding to an unprocessed ribosomal RNA transcript.
Identifier: GO:0042134
Synonyms: pre-rRNA binding
Parent terms: is a rRNA binding
